multiple enchondromatosis
Homo sapiens, Harmonizome dataset HPO Gene-Disease Associations

Link: http://compbio.charite.de/hpoweb/showterm?id=HP:0005701
Set type: phenotype
Association: gene-phenotype associations by mapping disease genes to disease phenotypes
Measurement: association by data aggregation

Genes (8):
ACP5, IDH1, IDH2, POLR1C, POLR1D, PTPN11, RMRP, TCOF1
